Gene set: KIAA0664
Species: Homo sapiens
Database: Enrichr library BioPlex 2017
Set type: proteins that physically interact with the named protein or belong to its complex
Resource: http://bioplex.hms.harvard.edu/

Genes (19):
WDR90, FECH, WDR37, CLPB, ARPC3, TEKT3, THOC3, MPPED1, PFKFB3, NDUFA10, FAHD1, COA8, ACSM5, DCAF4L2, PMPCA, MOS, MTUS1, HDAC11, DCAF4
